# MP_DECREASED_LEFT_VENTRICLE_SYSTOLIC_PRESSURE

Organism: Mus musculus
Source: MSigDB 2026.2.Mm, Mammalian Phenotype Ontology

decrease in the pressure in the left ventricle as the heart contracts and pumps blood into the arteries

Members (14):
Atp2a2 Dnm1l Dsg2 Fgf2 Itgb3 Maoa Myh6 Ndufs6 Pdlim5 Pkn1 Srsf5 Timp3 Tnnt2 Vegfa

Exact source: MP:0003822
